Organism: Canis lupus familiaris
Source: Gene Ontology annotations
Aspect: molecular function
Evidence codes: IBA biological aspect of ancestor; IEA electronic annotation

Genes annotated directly (3):
- CALCRL: enables, IBA; IEA
- CALCR: enables, IEA
- RAMP1 (receptor activity modifying protein 1): enables, IEA

GO term: calcitonin gene-related peptide receptor activity
Combining with a calcitonin gene-related polypeptide (CGRP) to initiate a change in cell activity.
Identifier: GO:0001635
Synonyms: calcitonin gene-related polypeptide receptor activity; CGRP receptor
Parent terms: is a calcitonin family receptor activity
